GO term: hepatocyte homeostasis
Species: Mus musculus
Database: Gene Ontology annotations
Description: Any biological process involved in the maintenance of the steady-state number of hepatocytes within a population of cells. Hepatocytes are specialized epithelial cells of the liver that are organized into interconnected plates called lobules.
Identifier: GO:0036333
Parent terms: is a homeostasis of number of cells
Aspect: biological process
Evidence codes: IEA electronic annotation; IGI genetic interaction

Genes annotated directly (2):
- Ezh1 (enhancer of zeste 1 polycomb repressive complex 2 subunit): acts upstream of or within, IGI with Ezh2 PMID:25477280 | involved in, IEA
- Ezh2 (enhancer of zeste 2 polycomb repressive complex 2 subunit): acts upstream of or within, IGI with Ezh1 PMID:25477280 | involved in, IEA
